Therapeutic Target Database, successful target

Drugs by highest clinical status
Approved: Dabrafenib (inhibitor); LGX818 (modulator); Vemurafenib (modulator)
Phase 2: PLX8394 (inhibitor)
Phase 1/2: BGB-283 (inhibitor); CEP-32496 (inhibitor)
Phase 1: ARQ 736 (modulator); RO-5212054 (inhibitor); ASN003 (inhibitor); BMS-908662 (inhibitor); PF-07799933; ABM-1310; PF-07284890
Discontinued in Phase 1: RG-7256 (inhibitor)
Investigative: AR-00341677 (inhibitor); AZ-628 (inhibitor)

Function: May play a role in the postsynaptic responses of hippocampal neuron. Phosphorylates MAP2K1, and thereby contributes to the MAP kinase signal transduction pathway. Protein kinase involved in the transduction of mitogenic signals from the cell membrane to the nucleus.
EC number: EC 2.7.11.1
Class: Kinase
Synonyms: V-Raf murine sarcoma viral oncogene homolog B1; RAFB1; Proto-oncogene B-Raf; P94; BRAF1; BRAF(V599E); BRAF serine/threonine kinase; B-raf protein; B-Raf
Gene: BRAF
Target: Serine/threonine-protein kinase B-raf (BRAF)
